# negative regulation of signal transduction (GO:0009968)

Organism: Caenorhabditis elegans
Source: WormEnrichr library GO Biological Process GeneRIF
Set type: genes linked to the term through PubMed papers that mention both

Genes (62):
- kgb-1 (GLH-binding kinase 1)
- mom-5 (Protein mom-5)
- osm-9 (Ion transport domain-containing protein)
- crml-1 (CARMIL pleckstrin homology domain-containing protein)
- dop-3 (Dopamine receptor 3)
- fsn-1 (F-box/SPRY domain-containing protein 1)
- lag-1 (Suppressor of hairless protein homolog)
- unc-5 (Netrin receptor unc-5)
- dsh-2 (DiSHevelled related)
- xbp-1 (X-box-binding protein 1)
- daf-16 (Forkhead box protein O)
- let-23 (Receptor tyrosine-protein kinase let-23;receptor protein-tyrosine kinase)
- mig-5 (Segment polarity protein dishevelled homolog mig-5)
- cdt-2 (WD_REPEATS_REGION domain-containing protein)
- unc-18 (Acetylcholine regulator unc-18)
- glr-1 (Glutamate receptor 1)
- fasn-1 (Fatty acid synthase)
- rde-4 (DRBM domain-containing protein)
- djr-1.1 (Glutathione-independent glyoxalase DJR-1.1)
- lury-1 (LURY-1-2)
- egl-43 (Zinc finger protein egl-43)
- arf-5 (ADP-ribosylation factor)
- let-7 (ncRNA)
- cep-1 (Transcription factor cep-1)
- ced-9 (Apoptosis regulator ced-9)
- sys-1 (Beta-catenin homolog sys-1)
- tdp-1 (Tar DNA-binding protein homolog 1)
- ced-5 (Dedicator of cytokinesis protein 1)
- fos-1 (Transcription factor fos-1)
- zfp-1 (Zinc finger protein zfp-1)
- tom-1 (Lethal giant larvae homologue 2 domain-containing protein;V-SNARE coiled-coil homology domain-containing protein)
- nlp-29 (QWGYGGY-amide)
- mpk-1 (Mitogen-activated protein kinase mpk-1)
- sacy-1 (RNA helicase)
- unc-101 (AP-1 complex subunit mu-1-I;MHD domain-containing protein)
- sma-9 (Transcription factor sma-9)
- ced-12 (Cell death abnormality protein 12)
- dapk-1 (Death-associated protein kinase dapk-1;non-specific serine/threonine protein kinase)
- ced-3 (Cell death protein 3 subunit p17)
- egl-1 (Programmed cell death activator egl-1)
- ire-1 (Serine/threonine-protein kinase;non-specific serine/threonine protein kinase)
- daf-7 (Dauer larva development regulatory growth factor daf-7)
- egl-19 (Voltage-dependent L-type calcium channel subunit alpha)
- cmk-1 (Calcium/calmodulin-dependent protein kinase type 1)
- agef-1 (SEC7 domain-containing protein)
- pek-1 (Eukaryotic translation initiation factor 2-alpha kinase pek-1)
- mtm-1 (Phosphatidylinositol-3,5-bisphosphate 3-phosphatase mtm-1)
- ocr-2 (Ion transport domain-containing protein)
- egl-4 (cGMP-dependent protein kinase;cGMP-dependent protein kinase egl-4)
- unc-13 (Phorbol ester/diacylglycerol-binding protein unc-13;Protein kinase C)
- slo-2 (RCK N-terminal domain-containing protein)
- skn-1 (BZIP domain-containing protein;Protein skinhead-1)
- npr-22 (Neuropeptide receptor 22)
- hlh-6 (Helix-loop-helix protein 6)
- mig-10 (Abnormal cell migration protein 10)
- unc-2 (Voltage-dependent calcium channel type A subunit alpha-1)
- unc-73 (CRAL-TRIO domain-containing protein;DH domain-containing protein;Rho guanine nucleotide exchange factor 26;Triple functional domain protein)
- cebp-1 (CCAAT/enhancer-binding protein homolog 1)
- slo-1 (BK channel;Calcium-activated potassium channel slo-1)
- nipi-3 (Protein nipi-3)
- wdr-23 (DDB1- and CUL4-associated factor 11 homolog)
- ced-4 (Cell death protein 4)
